neuron development variant
Caenorhabditis elegans, WormBase phenotype annotations

Variations in the progression of a neuron over time, from initial commitment of the cell to a specific fate, to the fully functional differentiated cell compared to control.

Identifier: WBPhenotype:0000816
Parent terms: is a cell development variant; is a nervous system development variant
Child terms with annotated genes: neuronal outgrowth variant (273); chemosensory neuron development variant (4); neurite development variant (327); neuron migration variant (108); neuron cell body absent misplaced (14); neuronal cell fate specification variant (266)
Further genes annotated only to more specific terms: 677

Genes whose perturbation gives this phenotype (48):
- 21ur-15550 (ncRNA): (allele) WBPaper00061738
- aph-1 (Gamma-secretase subunit aph-1): (RNAi) WBPaper00056424
- apr-1 (Adenomatous polyposis coli protein;Adenomatous polyposis coli protein-related protein 1): (RNAi) WBPaper00034732
- aps-1 (AP complex subunit sigma): (RNAi) WBPaper00056424
- arx-1 (Actin-related protein 3): (RNAi) WBPaper00056424
- bar-1 (Beta-catenin/armadillo-related protein 1): (RNAi) WBPaper00034732
- ceh-10 (Homeobox protein ceh-10): (allele) WBPaper00036308
- che-13 (Intraflagellar transport protein che-13): (allele) WB:WBVar00144317
- dsh-2 (DiSHevelled related): (RNAi) WBPaper00056424
- egl-27 (Egg-laying defective protein 27;GATA-type domain-containing protein): (allele) WBPaper00003450
- egl-43 (Zinc finger protein egl-43): (allele) WB:WBVar00089873
- elt-1 (GATA-type domain-containing protein;Transcription factor elt-1): (allele) WBPaper00061738; (RNAi) WBPaper00056424
- gex-2 (Cytoplasmic FMR1-interacting protein homolog): (RNAi) WBPaper00056424
- ham-1 (Stork-head box protein ham-1): (allele) WB:WBVar00090169
- hlh-14 (Helix-loop-helix protein 14): (RNAi) WBPaper00006354
- hlh-2 (Helix-loop-helix protein hlh-2): (RNAi) WBPaper00006354
- lag-1 (Suppressor of hairless protein homolog): (RNAi) WBPaper00056424
- let-19 (Mediator of RNA polymerase II transcription subunit 13): (RNAi) WBPaper00056424
- let-4 (Leucine-rich repeat-containing protein let-4): (RNAi) WBPaper00056424
- let-413 (PDZ domain-containing protein;Protein Scribble homolog let-413): (RNAi) WBPaper00056424
- lin-26 (Transcription factor lin-26): (RNAi) WBPaper00056424
- lit-1 (Serine/threonine kinase NLK): (RNAi) WBPaper00034732; (RNAi) WBPaper00056424
- mab-5 (Homeobox protein mab-5): (RNAi) WBPaper00034732
- mau-1: (allele) WB:WBVar00144858
- mbk-2 (Dual specificity tyrosine-phosphorylation-regulated kinase mbk-2): (RNAi) WBPaper00056424
- mec-3 (Mechanosensory protein 3): (allele) WBPaper00000502
- mex-3 (Growth-regulating factor;K Homology domain-containing protein): (RNAi) WBPaper00056424
- mex-5 (Zinc finger protein mex-5): (RNAi) WBPaper00056424
- mom-2 (Protein mom-2): (RNAi) WBPaper00056424
- osm-6 (Intraflagellar transport protein 52 C-terminal domain-containing protein): (allele) WB:WBVar00095129
- pal-1 (Homeobox protein pal-1): (RNAi) WBPaper00056424
- pha-4 (Defective pharyngeal development protein 4): (RNAi) WBPaper00056424
- polq-1 (DNA polymerase theta): (allele) WBPaper00036308
- pop-1 (Protein pop-1): (RNAi) WBPaper00002998; (RNAi) WBPaper00034732; (RNAi) WBPaper00056424
- R07B1.20 (ncRNA): (allele) WB:WBVar00249312
- rbbp-5 (Retinoblastoma-binding protein homolog 5): (allele) WB:WBVar00252138
- rpm-1 (E3 ubiquitin-protein ligase rpm-1): (allele) WBPaper00004146; (allele) WBPaper00004147
- srf-4: (allele) WB:WBVar00054522
- srf-8: (allele) WB:WBVar00142871
- srf-9: (allele) WB:WBVar00142844
- sydn-1 (Synaptic defective enhancer 1): (allele) WBPaper00033131
- tbx-2 (T-box protein 2): (allele) WBPaper00031910
- ten-1 (EGF-like domain-containing protein;Teneurin-1;Tox-GHH domain-containing protein): (RNAi) WBPaper00025239
- unc-14 (RUN domain-containing protein): (allele) WB:WBVar00142939
- unc-3 (Transcription factor unc-3): (allele) WBPaper00032217
- vab-15 (Homeobox protein vab-15): (allele) WB:WBVar00249312
- vab-19 (ANK_REP_REGION domain-containing protein): (RNAi) WBPaper00056424
- wrm-1 (Armadillo repeat-containing protein wrm-1): (RNAi) WBPaper00034732; (RNAi) WBPaper00056424
